Organism: Mus musculus
Source: miEAA, miRWalk GO mature

microRNAs (19):
- mmu-miR-31-5p
- mmu-miR-301b-3p
- mmu-miR-7b-5p
- mmu-miR-27b-3p
- mmu-miR-30e-5p
- mmu-miR-181a-5p
- mmu-miR-200a-3p
- mmu-miR-340-5p
- mmu-miR-223-3p
- mmu-miR-133a-3p
- mmu-miR-20a-5p
- mmu-miR-24-3p
- mmu-miR-324-3p
- mmu-miR-106b-5p
- mmu-miR-541-5p
- mmu-miR-26a-5p
- mmu-miR-9-5p
- mmu-miR-17-5p
- mmu-miR-124-3p

microRNA set: GO0051145 smooth muscle cell differentiation
